# VC neuron(WBbt:0005304)

Organism: Caenorhabditis elegans
Source: WormEnrichr library Anatomic Associations WormBase 2018
Set type: genes associated with an anatomical structure

Genes (49):
- nhr-60 (Nuclear hormone receptor family member nhr-60)
- glb-20 (GLOBIN domain-containing protein)
- cat-1 (Major facilitator superfamily (MFS) profile domain-containing protein)
- egl-18 (Putative transcription factor egl-18)
- gon-1 (A disintegrin and metalloproteinase with thrombospondin motifs gon-1;Peptidase M12B domain-containing protein)
- grk-2 (G protein-coupled receptor kinase 2)
- coq-8 (Atypical kinase coq-8, mitochondrial)
- cdh-3 (Cadherin-3)
- unc-63 (Acetylcholine receptor subunit alpha-type unc-63)
- fntb-1 (Protein farnesyltransferase subunit beta)
- ife-4 (Eukaryotic translation initiation factor 4E-4)
- mab-5 (Homeobox protein mab-5)
- nck-1 (NCK (Non-Catalytic region of tyrosine Kinase) adaptor protein family)
- unc-32 (V-type proton ATPase 116 kDa subunit a 1)
- ptps-1 (Putative 6-pyruvoyl tetrahydrobiopterin synthase)
- plr-1 (putative E3 ubiquitin-protein ligase plr-1)
- clh-3 (Chloride channel protein;Chloride channel protein clh-3)
- ptl-1 (Microtubule-associated protein)
- glb-1 (Globin-like protein)
- lin-11 (Protein lin-11)
- glb-13 (Globin-related protein glb-13)
- acr-14 (AcetylCholine Receptor)
- ntc-1 (Nematocin)
- hlh-3 (Helix-loop-helix protein 3)
- ptc-3 (Protein patched homolog 3)
- ida-1 (Receptor-type tyrosine-protein phosphatase-like ida-1)
- unc-7 (Innexin;Innexin unc-7)
- unc-9 (Innexin;Innexin unc-9)
- glb-9 (Globin domain-containing protein;Globin-like protein 9)
- pag-3 (Zinc finger protein GFI1 homolog pag-3)
- cho-1 (High-affinity choline transporter 1)
- sra-11 (Serpentine receptor class alpha-11)
- top-1 (DNA topoisomerase 1)
- vab-7 (Homeobox protein vab-7)
- cca-1 (Voltage-dependent T-type calcium channel subunit alpha)
- unc-3 (Transcription factor unc-3)
- nlp-7 (Neuropeptide-like protein 7)
- frpr-18 (FMRFamide peptide receptor frpr-18)
- dsh-1 (DiSHevelled related)
- unc-17 (Vesicular acetylcholine transporter unc-17)
- vang-1 (Vang-like protein)
- unc-40 (Netrin receptor unc-40)
- glr-5 (GLutamate Receptor family (AMPA))
- glb-14 (Globin domain-containing protein)
- unc-4 (Homeobox protein unc-4)
- acc-4 (Acetylcholine-gated ion channel acc-4;Ligand-Gated ion Channel)
- prkl-1 (LIM zinc-binding domain-containing protein)
- flp-11 (SPLDEEDFAPESPLQ-amide)
- gei-8 (Nuclear receptor corepressor 1)
